Organism: Homo sapiens
Source: DSigDB
Evidence: ChEMBL activity

Targets (8):
- BAZ2B (bromodomain adjacent to zinc finger domain 2B): Potency 56234.1 nM
- MCL1 (MCL1 apoptosis regulator, BCL2 family member): IC50 3944.08 nM
- POLB (DNA polymerase beta): Potency 1258.9 nM
- RECQL (RecQ like helicase): Potency 25118.9 nM
- CACNA1B (calcium voltage-gated channel subunit alpha1 B): IC50 13100.0 nM
- L3MBTL1 (L3MBTL histone methyl-lysine binding protein 1): Potency 3981.1 nM
- APEX1 (apurinic/apyrimidinic endodeoxyribonuclease 1): Potency 4466.8 nM
- APBA1 (amyloid beta precursor protein binding family A member 1): IC50 13100.0 nM

Compound: Poriol
